Organism: Saccharomyces cerevisiae S288C
Source: Saccharomyces Genome Database phenotype annotations

Genes whose perturbation gives this phenotype (6):
- SNZ1 (pyridoxine biosynthesis protein SNZ1): overexpression, classical genetics, marked delay in recovery from stationary phase PMID:12271461
- STM1 (Stm1p): null, classical genetics, recovery is compromised after 3 or 6 days in stationary phase compared with wt controls PMID:40315826
- ECM27 (Ecm27p): null, systematic mutation set PMID:27242146
- WHI5 (transcriptional repressor WHI5): null, classical genetics, quiescent, delayed recovery from quiescence upon re-feeding; although budding is initiated at about the same ti PMID:36406959
- SKI6 (exosome non-catalytic core subunit SKI6): conditional, classical genetics PMID:9566888
- SRL3 (DNA-binding protein SRL3): null, classical genetics, quiescent, delayed recovery from quiescence upon re-feeding; although budding is initiated at about the same ti PMID:36406959

Phenotype: exit from G0 (stationary phase): delayed
Exit of cells from the G0 or stationary phase of the mitotic cell cycle, where they move from a quiescent state to one where growth and division resumes in the G1 phase of the mitotic cell cycle.
